Organism: Homo sapiens
Source: Enrichr library Rare Diseases AutoRIF ARCHS4 Predictions
Set type: genes associated with a disease
Resource: https://amp.pharm.mssm.edu/geneshot/

Genes (200):
ABCD1, ACTN1, ADRM1, AKT1, AKT1S1, AMDHD2, ANAPC2, ANKRD52, ANXA6, AP1B1, AP1S1, AP2M1, AP3D1, APH1A, ARFGAP1, ARHGEF2, ARL8A, ATAD3A, ATP6V0C, ATXN7L3, BAX, BTBD2, CAPNS1, CAPZB, CAVIN1,
CCDC71, CCDC85B, CD151, CD81, CDC37, CENPB, CHPF, CHPF2, CIC, CKAP4, CLCN7, CLPTM1, CLTB, COL6A1, COL6A2, COL6A3, CORO1B, CSNK1G2, CTDNEP1, DAPK3, DCAF15, DNAJC5, DPP7, DRAP1, DVL1,
EMILIN1, EML3, ERF, EVA1B, FAM50A, FASTK, FBRS, FBXL19, FBXW5, FKBP10, FLII, FLNA, GAA, GAK, GANAB, GIPC1, GNAI2, GNB2, GPAA1, GRINA, GSK3A, HOMER3, IMPDH1, INF2, INPPL1,
INTS1, IRAK1, KIAA2013, KLF16, LAMP1, LASP1, LGALS1, LMF2, LMNA, LONP1, LOXL2, LRP10, MAN1B1, MAP2K2, MAP7D1, MAPKAPK2, MARVELD1, MBD3, MGAT1, MLLT1, MMP14, MOGS, MRC2, MSN, MXD4,
MYH9, MYO1C, MYO9B, NACC1, NAGLU, NCLN, NCOR2, NDST1, NELFB, NIBAN2, NT5E, NUCB1, OGFR, P4HB, PACS1, PCNX3, PDLIM7, PGAP6, PHLDA3, PHRF1, PIEZO1, PIP5K1C, PKN1, PLEKHM2, PLOD1,
PLOD3, PNPLA6, POFUT2, PPP1R12C, PPP1R14B, PPP1R9B, PPP6R1, PRKCSH, PTPA, PTPN23, RAB11FIP5, RAB1B, RAB35, RAB5C, RANGAP1, RBM42, RCN3, REXO1, RIPOR1, RNH1, RPS6KA4, SART1, SBF1, SCAF1, SCARF2,
SCYL1, SDF4, SEC61A1, SELENOO, SENP3, SEPTIN9, SH3BP5L, SLC16A3, SLC38A10, SLC39A13, SLC4A2, SMG5, STRN4, STUB1, SURF4, SYDE1, SZRD1, TAOK2, TBC1D10B, TBC1D9B, TFE3, TGFB1, TLN1, TMED9, TMEM129,
TMEM158, TMEM184B, TMEM250, TMEM259, TPD52L2, TSPAN4, TSPO, U2AF2, UBE2M, UBTD1, UPF1, USF2, USP5, VASN, VEGFC, WDR1, WDR81, WNT5B, XAB2, YKT6, ZC3H7B, ZNF777, ZNF787, ZNF865, ZYX

Gene list: Short stature contractures hypotonia
